# g1P

Organism: Caenorhabditis elegans
Source: WormBase anatomy annotations

Pharyngeal gland cells

Genes expressed here (4):
- nlr-1 (Neurexin like receptor 1): WBPaper00037763
- hlh-2 (Helix-loop-helix protein hlh-2): WBPaper00002826
- rig-5 (Ig-like domain-containing protein): WBPaper00033047
- lys-8 (LYSozyme): WBPaper00005281 | enriched, WBPaper00061340

Genes expressed here: WBPaper00034741 (5):
inx-18, unc-7, inx-7, inx-9, inx-11

Genes expressed here: WBPaper00041256 | enriched, WBPaper00061340 (9):
wrt-3, phat-2, B0280.7, phat-4, T05B4.13, nas-12, Y8A9A.2, scl-3, phat-1

Genes expressed here: WBPaper00041256 (4):
Y76B12C.3, srlf-30, phat-3, phat-6

Genes expressed here: enriched, WBPaper00061340 (480):
B0361.3, tram-1, tpst-2, ero-1, egg-3, npr-1, Y65B4A.2, T20B5.2, rabr-2, F28H7.3, sem-2, pdi-6, ceh-18, hgap-2, C25F6.6, daf-5, spe-54, dod-24, T21H3.1, Y66D12A.24, arrd-4, zipt-7.2, Y37F4.8, rhi-1, D2005.6,
cutl-13, K02D10.3, strt-10, gst-5, lgc-53, mpst-3, cpd-1, ceh-28, ham-1, B0507.1, lron-9, K04A8.1, C34B4.3, F56D2.3, F26A10.2, msrp-7, pqn-15, klp-11, phat-5, nssp-25, htrl-1, F14B4.1, gsp-4, syx-2, ZK512.1,
ile-1, nkb-2, tag-96, pqn-25, ZC15.10, R05G6.9, plpr-1, nhr-136, pqn-88, daf-37, F28F5.4, crld-1, T15H9.5, tsp-16, F14D7.12, skat-1, W06F12.2, srbc-33, F54E2.2, rml-1, W01C9.1, T27F7.12, F54F11.1, F31D4.8, F57B1.6,
C14B1.2, ZC84.6, nmur-2, chat-1, kynu-1, nhr-140, str-141, itm-2, toc-1, C08G9.2, Y45F3A.8, R09E10.5, ZK652.8, ZK1010.8, C47E12.2, srr-6, elo-9, nhr-60, ptrn-1, nlp-36, cpg-8, oac-49, K02E10.6, F13C5.5, C13F10.6,
shc-2, F41G3.10, str-143, W06F12.3, F35A5.2, snf-1, Y73F8A.35, D1044.7, trpa-2, oac-48, gadr-3, F41G3.21, cal-8, F31E3.12, ger-1, Y50D4A.10, F55D12.5, npr-8, nhr-50, F11A10.6, lmd-5, unc-116, K10C3.5, F52G3.5, nrfl-1,
ZK1053.3, gly-10, lipl-5, C47B2.2, oac-13, F08D12.2, C43F9.5, ceh-53, otpl-5, F16H6.3, M05D6.8, F20A1.6, F26F2.8, lido-17, F02E8.4, npr-15, Y37D8A.16, C05G5.1, nstp-5, ttm-5, sup-37, tag-335, Y38A10A.11, cpi-2, nhr-139,
fbxa-69, fkb-1, decr-1.2, srb-16, F41C3.8, clec-187, crh-2, erp-44.1, prp-6, nhr-163, T11G6.4, srj-4, ZK218.5, F09F9.3, tag-293, scd-1, ptrg-1, ncx-3, nhr-133, hlh-6, Y40H7A.4, rsef-1, mel-11, Y71F9AL.8, T10H10.2,
rig-3, C50F2.7, T27E4.1, R12E2.8, hsp-4, hyl-1, nhr-183, nhr-161, tmed-1, R09H10.7, F58H1.3, C50B8.4, ZK218.3, phy-4, cogc-6, T27E4.5, T06C12.14, F23B12.1, C25E10.4, Y61A9LA.7, Y51H7C.10, ZK1307.8, T19H12.6, C25H3.16, mrp-6,
tba-2, stt-3, nep-21, fbxb-81, nstp-6, sams-4, abts-1, ZK899.2, C38H2.2, pde-2, C54H2.4, oac-34, dhhc-2, T22C1.11, dpy-31, F26F12.4, crt-1, F49E8.6, snf-7, Y39A3B.3, lron-1, rabr-1, T18D3.5, tag-123, C47E12.3,
F46C5.9, F57F5.3, F07C4.10, spp-7, F35E8.2, F38B6.3, sdz-19, ZK1055.4, dod-6, C18E9.9, kin-32, rha-1, F13H8.3, nhr-63, gly-11, nhr-49, F07C4.11, T16G1.9, fkh-7, pdi-3, T23B3.2, pkg-2, tsp-13, F56C9.8, zipt-11,
ZK863.8, aman-3, M6.11, K07H8.5, C25E10.8, F14F8.8, Y62F5A.9, hum-2, pha-4, Y60A3A.19, lron-2, fig-1, srab-14, T20G5.8, T05B4.9, imp-2, M01A8.1, fut-1, bam-2, kcnl-3, nhr-195, mct-3, nspg-4, F15H10.7, Y9D1A.1,
Y105C5B.19, nmgp-1, F55B12.2, fut-6, tmbi-4, gly-3, unc-5, ire-1, cnep-1, peb-1, dhsl-4, F13E9.11, nhr-173, spig-12, ina-1, F28F5.6, nhr-76, apl-1, F52B11.2, dex-1, C46H11.2, tat-2, cogc-3, C53A5.11, T11F8.12,
kin-36, W10C4.1, smex-1, latd-1, T20F10.2, F42C5.4, C34D4.4, F17A9.4, sqv-1, lon-2, srx-45, nlp-50, let-522, R09H10.2, srr-4, mdt-15, nstp-4, ostb-1, tsn-1, C53C11.1, otpl-3, samt-1, nhr-194, C05D10.4, K08D8.9,
tbc-19, T09A12.1, ZK686.3, dct-6, fbxl-2, mans-2, C16D9.5, idpp-11, gly-7, K01C8.2, H27A22.1, R07B7.8, pros-1, ctns-1, nep-12, hsp-3, cyld-1, F26D2.14, exc-7, lec-12, pqn-8, C14H10.3, M01G12.7, nac-2, R07E3.7,
zeel-1, nstp-10, pqn-73, K10H10.12, T02E9.5, frm-2, F56B6.6, M110.9, tars-1, T05B4.12, scl-6, mig-23, F53B3.3, Y55F3AM.11, nhr-202, T05B4.10, C37C3.12, F09C8.1, hsp-16.2, enpl-1, ZK836.3, dad-1, T05B4.8, M176.5, Y55F3BR.2,
C05B5.1, Y106G6E.8, pgp-11, F08A8.5, T26E4.3, F23H12.3, R12A1.3, T25D3.3, drd-5, srh-303, stc-1, twk-43, C53D6.8, sdz-16, F23H11.7, F01F1.15, mtpn-1, mtig-1, gtnt-24, mfsd-8.2, Y110A7A.9, dct-1, atgp-1, hsp-16.41, trpp-12,
W02D9.2, H01G02.1, gldi-7, ztf-11, W09C3.3, M01H9.2, bre-2, tsp-3, plx-2, cutl-11, hil-7, C46H11.7, mob-3, K04A8.2, srf-3, T12G3.4, F16B3.2, pdi-1, F41G3.19, F58D5.3, pho-4, T05A10.6, dnj-27, Y43F8B.3, C31G12.4,
K07A1.17, phat-7, ergi-1, gst-39, T25D10.4, R05G6.3, tag-120, lgc-27, W10C8.6, nhr-162, R06F6.14, Y57G11A.5, str-47, mig-39, pugs-10, F26D2.13, F09F9.1, C06B8.7, pst-2, C49A9.3, bre-1, cogc-4, C14B9.2, nhr-66, gly-5,
M04G7.1, R07B7.9, ptl-1, aat-1, F07C3.3, egl-1, ZK662.5, K08C7.1, F42C5.5, ribo-1, idpp-13, chts-1, R07B7.6, F26E4.7, frpr-19, F36F2.8, gly-2, zipt-9, ZK1055.2, sym-2, src-2, best-19, F12F6.1, tbc-6, F54D1.6,
Y40H7A.3, lin-46, inx-10, cutl-28, srlf-4

Identifier: WBbt:0004528
Parent terms: is a syncytium precursor
